Set: embryo
Species: Homo sapiens
Database: Harmonizome dataset TISSUES Curated Tissue Protein Expression Evidence Scores
Description: An animal in the early stages of growth and differentiation that are characterized by cleavage, the laying down of fundamental tissues, and the formation of primitive organs and organ systems; especially: the developing human individual from the time of implantation to the end of the eighth week after conception. (BRENDA Tissue and Enzyme Source Ontology, BTO_0000379)
Set type: tissue
Association: protein-tissue associations by integrating evidence from manual literature curation
Measurement: association by literature curation

Genes (1641):
ARL5B LRP8 UBXN4 GMPPA ZNF10 PDPR PHF21A RIPK4 MFSD8 VCAM1 RNF13 FLT1 PRPF3 ZNF805 H4C1 MAP1A SPCS1 POLR2C DFFA EBAG9 SLC12A4 SERF2 TBCB NUMA1 KMT2E
FGF5 FSAF1 MTFP1 FUT8 NTRK1 PROX1 NDUFC1 JMJD1C ZNG1C ZNF581 CKLF WDR62 CCNH NUDT5 PUDP ZNF24 TCEAL3 CYLD PSMC2 GPSM3 METTL3 RNF19A TRIM29 PRKAA1 TXNDC17
KDM4D USP39 FKBP4 TIPIN MAGOH SART3 IFT74 CNPY4 PITX1 MTM1 SEM1 LUC7L SDF2 CTBP1 CSTF2 CDCA8 RUFY3 PDPK1 UBE2I MECOM CALM3 GORAB TMEM14C FPGT TIGAR
PGAP1 TNFAIP2 CACHD1 TCOF1 PHACTR3 WT1 PPP2R5C NDUFB1 TRIM28 GPATCH1 MIR3187 SEPTIN11 RALGAPA1 ZFC3H1 ZBTB33 ATP5MF TTC21B GMNN CDC73 ZBTB41 NELFCD TMEM258 PAIP2 PSIP1 CLTC
POLE2 MRPL32 ADD2 EIF4E2 SETX DRC9 LAMTOR2 STARD9 UBXN8 EMC4 SUCNR1 PLA2G4F LRRC1 ZCRB1 KAT6A ANK3 TENT4B UBAP2L WRN TMEM106A MSH6 ADSL ZNF830 EIF3E HOXB7
SMG1 LIG1 UTP25 TLR3 DET1 RIN1 FADS2 DPF3 CNTLN PNRC2 SUPV3L1 NDN CERCAM SPEN SNIP1 PTAFR ATRX SIL1 GLIPR1 DDX6 ABCA9 CD164 GPC3 C19orf47 NCF1
PHYHD1 RPL26L1 HEATR1 CDC42 APCDD1 PRPF40A RADX SGK1 NASP SAV1 SUN2 DDX52 TMEFF2 EFCC1 OXSR1 RSPO4 CENPT MED11 ZBTB10 CNOT7 FANCD2 MDC1 ZNF12 OSBPL1A NCAPH2
MORC4 TRIM32 UBA3 NT5C3A GCNT2 AFF4 SSBP1 PSMA3 PPIL3 FZD5 MCM8 USP47 HIKESHI TRIM47 SOX6 TRAPPC2L SAE1 ZC3H13 TSPAN9 EIF2A FANCA ATG101 SLC46A1 EEF2K ZNF335
PNN DIO2 TPR TFEC H4C11 EOGT KRT7 SPRTN PREX2 TMEM248 EMP1 MTERF4 CLSPN XRCC3 PPFIA1 DNAJB6 SORBS2 UBE3C GPRC5C GTF2IRD1 ACTR3C TRAM1L1 FCSK BRF2 NECTIN3
ZNF777 BAZ1A TRIM2 POU5F1B PRPSAP2 RHOJ RBM8A HP1BP3 DOCK11 TRNT1 QKI HAP1 INA STAC GABARAPL2 TMEM25 PTGFRN SMC3 CCT5 SSH3 SEC61G H4C3 DDX27 NIP7 KLHL8
BTD TNFSF12 SCAMP1 STX5 SLC12A6 PSMB5 ITSN1 EFTUD2 UIMC1 MAP2K7 HELB TTC5 KANSL3 MTDH UBE3A ILKAP LPAR3 XXYLT1 POLE3 DHX58 PCP4 MBNL3 ECE1 DLX5 BCL2L13
TIMM21 BUB1 ELN AIF1 ANAPC15 SF3B2 PRDM10 RIT2 PGM1 CNIH1 EIF4G3 POLD3 LTAP1 CCN6 HPSE LRBA PPBP GPATCH2 PRRT2 ASPN HNRNPUL1 GNL1 DBF4 SLC25A5 BID
PYCR1 LMBR1 GAPVD1 PSMD13 SRRT CDC5L XRN1 DHX29 DCAF10 TBL2 SMC1A BCL2L11 YIPF3 CHMP5 ARL4A PKP2 YAP1 SEC13 ZDHHC20 DCPS CEP170 PRXL2B RSAD1 TSC22D3 COPZ1
AKT3 DLX1 ARHGAP27 COL15A1 TMEM69 RNF20 CCNJL GBGT1 MS4A7 C1QTNF3 PSMD4 CXXC5 HOOK3 GPS1 TXNDC11 ADRM1 TACC1 PPP1CB TBC1D15 GPHRA MRPL27 PHC2 ANKS6 BBS1 MIA2
TOPBP1 VNN1 RAD23A ZNF692 RPS12 RTKN2 RORA RBM10 NR6A1 TMTC2 H4C2 PIGY MAEA CNOT12 EPN2 ESM1 MRPS35 ATP2B4 VPS13D ITM2A TDRD3 KIF22 NKAP PTPRB MMS22L
POLI SELENOK HSPB1 C1QBP RPA1 NCF2 TCF19 ZNF264 TPST2 EEF1B2 H4C9 SERTAD3 ATG5 PRKDC NFATC3 RIMS3 IFT57 DIRAS3 PHOX2A DMAP1 FGFR2 ADNP PBX2 KDM3A CERS4
HSPA4 PDLIM7 MEN1 VEGFC MIPOL1 MKRN2 MORF4 PHF20 SPDL1 DNAJC8 EPHX3 NUCKS1 GDNF TAPBPL BRCC3 GIGYF2 POLR1C SESN1 SLIT2 IL12RB1 DPH5 EIF4A1 IK APOBEC3H NUMB
MPPE1 UBAC2 UBE2F ELP5 PAAF1 RANBP9 MSH2 ACSF3 HYPK CARD19 ASB3 ZC3H15 EMCN ZNF572 RIN3 PNKD VIRMA PSMD3 RPRD2 DNAH7 PHC3 BOC NLGN4Y FZD10 NDUFB6
PSMD2 LYPLA1 PARP1 PSMD1 RIPPLY3 PAPOLG COX16 RSF1 ZRANB1 ZMYND8 PCID2 ABHD17C ITSN2 PDE4D NEIL2 GGT5 CNKSR1 CNOT1 EFEMP2 NDUFA7 SLMAP TECR IFT25 SCIMP RPL26
ZDHHC17 APPL1 ZYX CAND1 ZBTB18 LUC7L2 TERT ORC6 NANOGP1 DNAJC7 RRM2 ABCB6 TRMO TRIM8 MYH10 EIF6 CPNE8 ZNF621 SARNP CENPU ZNF266 TMEM138 HDHD5 GMEB1 RBM23
FANCI RBM15 CHRNA9 UACA TRIM6 TRIM34 ARHGAP25 FREM2 SLC30A7 PSMD6 BPTF KYAT3 NIN POLR3E VOPP1 PPP4R1 ELL DYNLRB1 ARGLU1 G3BP1 EHMT2 SNAPC3 PRKD2 PDZD11 SAMM50
ZC3H14 PELP1 EPS15 FRMD5 POLE4 RAN PSMD12 TXNRD1 ZBTB12 ARID1A DACH2 CEND1 PPP2R5D PER1 ARL1 ABCB9 FLVCR2 TAF11 SCAF8 NCOA1 NHERF2 NHP2 CPLANE1 HSPA4L SPICE1
SLITRK6 PSMD10 DYNC2H1 SLC44A2 MAGT1 MOB1A EIF5A CGGBP1 NDUFB9 VAMP5 MAD2L2 ZFYVE26 PERP ABLIM1 ETAA1 TMED4 NSL1 IWS1 RBM4 ARL6IP5 BRCA2 STOML2 PLAGL2 ZMYND11 CD84
MOV10 ZCCHC17 HACL1 PHLDA2 NYNRIN MRPS23 MYPN ABL2 EEF1E1 TOR1AIP1 HNRNPC PTGES3 ARHGEF17 ELF1 NPEPL1 SIMC1 UQCR10 AMELY MACROH2A1 LIF SMARCB1 ADGRE1 UBQLN1 TYROBP PGD
CD44 ALG10 NCAPD2 CDK5RAP1 ZNG1E DDX17 CDS1 ACTL6A RASSF9 SMARCA5 ZNF608 UBAC1 ORC3 WDHD1 AUNIP ZNF660 GARS1 PPP1R12C RNF216 LAMTOR5 SMARCAD1 SIGLEC15 MTA3 ALG5 ZNG1A
PSMC1 VAMP1 EDC4 RAB28 TMUB2 MIER3 RHOQ XPC RFC3 KDR UBE2J1 MRTFA DHX9 MCM6 CTDSPL2 STMN1 TES SCAP CHTF18 OSTC SRPRB GCDH FARSB CHEK1 FMC1
FNDC3A POMP FAHD1 PHF8 MTERF2 SRCAP DAZAP1 CABIN1 NOSIP ARIH2 NUP107 EXO1 P2RX7 CSRNP3 USP10 ARMCX4 RAB43 ACTR3B MEAF6 NLE1 CCN2 UBE2E3 GFI1B FUBP3 TAPT1
DCTN2 HGF CD300A INTS11 LYSET EYA2 SFSWAP HSPA1B SYNCRIP ABI1 PSMA6 H4C16 PCMTD1 MAFB USF1 UBXN7 MPP1 RFT1 HAVCR2 MRPS17 SAP30L EIF3L TVP23B WDR41 ASXL2
MYL9 ZBTB21 MARCHF2 PSMD11 TCF15 BOD1L1 SIX4 MPDU1 TUT7 TUBA1C ATM GATB ARID5B ZFHX3 KIAA1549L TP53BP1 ZC3HC1 KCNMB2 UTP3 CEP97 THRAP3 CHMP6 NPHP1 ZC3H8 SNAP47
PTPN6 KLHL22 ELMO2 UPF1 LARP1 POP1 SUMO1 MBP MED17 SLC9A1 ADGRG7 ATG4B PSMD7 RADIL PTPN11 ABHD17AP1 NANOG PSMA5 CXCR3 MRPL38 PMPCB KCNE5 SUMF2 RALY BAALC
CNOT2 RBM6 SPAG7 ZFP64 RPL36 NCOA5 NOL10 IGHMBP2 PUS10 CD46 CA5A FYB1 BEND5 SHPK PTPN14 TMEM102 UNC50 MMADHC SPRED1 OGFR DARS1 TUBA1B QTMAN PPP1R15A ARHGEF10L
RAB8B TRMT112 LAP3 SLC2A5 PSMA2 RAB34 WTAP MRPS18B PHF6 WNK1 NBN MAP1B ROCK1 SPATA6 AMOT CD248 SACS ARHGAP4 MLLT10 CHD4 OSBPL6 TFR2 MATN4 MLST8 DAPP1
ZNF326 NOS3 ABCB7 LRRN2 HPS5 KDM2A TDP2 ARHGAP35 FJX1 AAGAB BIRC7 TUBB4B EDA2R RPL14 MYD88 ZNF462 PSMA4 MRPS7 TOR2A DCP2 PSMB1 BRD7 TUBD1 ZNF512 FYCO1
MYH7B POLDIP3 TMEM9 NDUFC2 PNMA2 PPTC7 DENND4C ERO1A OSER1 COQ9 ITPA ASIC3 CLNS1A ABHD17A TBCA HSP90AB1 ZKSCAN1 AKAP12 METTL13 GNG5 ABCF1 STXBP6 ATRAID MARCKSL1 TRIAP1
AHSA1 MRPL18 ADAM15 CDKN1C ISYNA1 SCFD1 AMOTL2 CYP27A1 TLN1 ZBTB44 VPS26A TMEM150A PLTP NCOA7 PTPN3 H4C15 SH2D3A ZNF514 ACAD8 RNF167 RANGRF CETN2 HIF1A HERC1 LDHA
CLEC7A HSPA1A EIF4EBP1 LIPA NDOR1 ZBTB40 CNOT4 HK1 GGA1 IFT88 CLU RALGPS2 PHPT1 VPS72 SMIM24 DNAJB14 MRPL48 BCL11A DCAF13 ATG16L2 MRPL22 PSMC4 HOXB6 ZRANB2 DKK1
TSC1 WWTR1 NLRP3 SCML2 CBX8 PABPC4L TRAPPC4 SUFU NUDT6 CD68 SWAP70 INIP COL2A1 DPP9 ING3 CCND3 DCK CAPN2 CGN NDUFB2 POLR2J COA1 ASCC1 USP28 TRPC4
MAGED2 UBN2 TMEM119 NSMCE1 RTN4 EPHB3 RAD52 ELOA CREBBP GLIPR2 ZNF501 CAND2 PSMB2 SRRM2 FGFR1 SNRNP27 PDCD4 UXT GP1BB CREB3L1 SEC22B NKIRAS2 GMFG AMELX MTO1
LSR ARHGAP6 PSMA7 TNFSF18 YAF2 ZCWPW1 TNFRSF19 HERC5 FAM76B TBC1D1 SARDH ZNF254 RFC1 ACYP1 ZC3H4 ATAD5 ZCCHC7 ITGAE RABGAP1 KCTD2 KIF26B DDOST RRP36 ERG28 VTI1B
CELF4 SCRN2 SPAG5 CARD8 CUX2 FHL3 AATF CCP110 UBE2W GSTK1 TMEM35A ENOX1 NDUFAF4 POP4 EIF3K PJA1 ZC3H11A SART1 NOP16 PSME2 TRMU RAPGEF2 GOSR1 ATG2B NSUN5P2
GPHRB ORMDL1 HERPUD1 PHLDB2 TESPA1 NLRP11 RNF138 KANK2 PTGES2 SNTG2 RIC8A PARD3B COPS7A KNOP1 RIMBP2 NOX3 SLTM ATOSB FN1 PRTFDC1 TMEM45A PPP1CC PEG3 PARP9 SDCCAG8
EYA1 SLC8A1 PPIG RAF1 KCNH1 ADGRA2 FIBIN ANXA2 SLC25A23 LSM2 LSM14A FBXW7 CBR3 NCBP2 PSMC5 TNFSF15 PTGR2 USP53 AASDHPPT TNFAIP8 ESRRG PRKD3 ZNF691 PATL1 NDUFS5
ARMC6 TAF1A THYN1 OSTM1 TRAF3IP2 POLR1G SPRY4 HIF3A COPS3 TOP2B ATP6V0A2 PKM SH3RF1 TRMT13 CD14 CLDND1 CIAO2B IKBKG EIF2AK2 FXYD5 CDK4 KLHDC3 KCND1 CALM2 FARS2
ITGBL1 PSMD8 UBR1 NOP58 CLASP2 GRAMD4 KLHL42 TNRC18 CAPN15 MTCL2 DCTN4 KANSL1 NIPAL1 PDS5B RIF1 MTBP PSPC1 AHDC1 ZNF592 KIF20B TRMT6 TANC2 NLGN1 FREM1 CC2D1B
PSMC6 KAT8 NUBP2 ZNF318 RAD23B ERGIC2 NPHP3 COPE RGS12 ENO1 ARL8B SOX11 NDUFB10 SF3A2 VCP RAB18 SFRP1 SLC52A2 SCARF1 SLC27A3 KHSRP ZNF571 TMEM242 MICAL1 PBK
SNTG1 VDAC3 THOC5 LARP4B KIF11 CERS2 NRK HYOU1 FADD ATP6V1G1 PSME4 HBA2 NONO MANEA LRRC41 SINHCAF AFTPH FAM234A CDK15 BLTP2 RIMS4 ZNF280C SON PRPF8 SEC61B
DNM2 SPRED2 RNF31 ARMC10 ZMYM4 SUSD4 GAPDH CCDC167 CPSF7 ANKRD26 EVI2B MRPS24 VCAN ZNF521 AKAP9 TTC41P NAGA PGRMC1 VWF CFLAR GSKIP GTF3C1 RUVBL2 SHARPIN ARF6
PPM1G PCNX2 SKIL PIGP VPS4B INTS3 AUP1 NIPSNAP3A FRZB PSMB6 AOAH ZNF556 ADAR KCNIP2 EPYC NSFL1C NBL1 NSUN5 DLX6 CASP8AP2 MEOX2 SPAG9 EYA3 MED4 PSMA1
CD19 ZFPM1 ARHGEF12 DOCK7 TAF15 H4C6 USP34 CRTC1 ISL2 ZBTB2 FUT7 HSPA8 MUC20 CXCL11 ZZZ3 DZANK1 HUWE1 UBQLN4 PHF5A ERGIC3 ZNFX1 H4C13 GINS2 NSUN4 IMPA1
NIPBL TET2 CSNK1G3 HNRNPF CNIH4 TOM1L1 CACNA1A NSMF CRBN TRPS1 SMAD7 SMU1 TBC1D7 H4C14 OGFOD1 ORMDL2 SELE OTUB1 ZNRD2 ENG EHMT1 DNAJB4 TNC HHLA1 PNISR
BTK FBXO9 MBLAC2 ZNF385A ILF2 MTCH2 JAG1 AZI2 CCN4 AFDN TMEM216 RFXANK MAD1L1 SDC2 BUB1B RBM34 MMP9 THAP4 TTF1 TRIM6-TRIM34 MAP4K4 FGF9 PALM3 PXN NXPE3
CDKN1B EEF1A1 CCL2 MACIR FLOT1 MED9 USP9X MAP4 RTCB TMEM161B STYX RNF19B TUT4 NSMCE4A SARS1 RSBN1 SH3PXD2A CREB5 PPIF NOX4 SENP7 NET1 RPL30 PACS1 UCHL5
PSMB3 CHD1L OSR2 ATE1 PPCS NACA WDR70 APRT SARAF MSRB1 COA3 RNF181 MRPL42 BRD9 NDRG1 CCAR1 POLE CLPTM1L MEST KLF12 MREG PAGR1 MRPL37 PLEC TRPC3
SEPTIN6 DNAJB11 SLC7A7 ATP5PD CLXN STUB1 HBA1 FEZF2 UTP14A NUFIP2 PCDH12 MYSM1 C11orf68 PSME3 MID1 PPL RBM26 HIGD1A ZBTB8A CES4A GRAMD1C ATG9A OBI1 ANAPC11 LRRFIP2
SMARCA2 ZGRF1 SETD2 DCLRE1C NOS2 RAB3GAP2 AHSP RIPK1 WRAP53 CENPF SSU72 ADRB2 CREB1 FXYD6 SCAF11 RANBP3 PLAGL1 C1GALT1C1 CCNC VTA1 DAGLB PIN1 SUGP2 CNTNAP3B TMEM230
NDUFA3 SDR42E1 EMD ZNF706 TERF2IP SLC52A1 APOM NACA3P NTAQ1 CTNND1 RFX4 ZNF573 KIF2C TRAPPC6A S1PR1 INPP5E ATF7IP CUX1 CCDC59 WIPI1 ZBTB14 ZSCAN22 PALB2 PRRG1 TRAT1
BBS12 METTL18 PRMT8 U2AF1 SLC4A7 AHNAK2 TBCK CXCL14 PJA2 TLE5 HRH4 ABHD8 DHPS TMEM59 DLX2 SLC38A9 C2orf15 NOB1 TBX2 NDUFB8 CHRDL1 ENTPD1 CTBP2 SLC4A1AP CDC42EP2
ZNF281 H4C12 PSMD14 FLRT3 CALM1 DNAJC1 CAAP1 ZNF772 MAPK14 PSME1 COBLL1 TIPRL PRRG3 BRCA1 BCL9 MYNN MSX1 FKBP5 LRFN1 RCL1 PARD3 BABAM1 PSMC3 PPP6C GOLGA7
FSD1 H2AX ZNF638 SERGEF XPA CRYZ BCL2A1 PRSS23 MAPKAP1 NHS ATP5MG ACE TFIP11 CDK13 DROSHA NDFIP1 PRKAG1 ENAH PFDN2 MCM2 LTN1 APOL2 ATP5MJ CD2BP2 JKAMP
ZCCHC8 ANKHD1 MCM10 PARP6 LTBP4 TCF12 ASF1A APH1A ZDBF2 CFAP263 MTRES1 TMPO ZC3H7A PSMB7 B4GALT4 AHCY KIF13A PAX5 ANGPT2 VIM MPC1 AMZ2 KDM7A ELOB BAZ2A
METTL2A DDX56 CBR4 KRI1 PTBP3 DGKE SF3B5 SPOCK3 SMARCA4 HNRNPA2B1 PPA2 MRPL33 DENND2A JMJD6 MED1 ZKSCAN4 P4HA3 NDST1 ISY1 EEF1D CHMP4A SYS1 CNPY3 RAD50 H4C8
APH1B E2F6 MRPS28 CD300LF ATP11C NPM1 PGS1 PIDD1 RBM22 LAT2 PIGU TADA1 WWC2 POP5 PKHD1 LPCAT2 BTF3 NARF RAB23 RBBP6 UMODL1 JTB FIBP ALAS2 ICE2
FOXP1 BZW2 MED13L TPI1 ZNF713 UFC1 H4C4 HMGA1 CDC42EP1 TIMM17B BMAL2 AASDH PLXNA3 SSBP2 KCNMA1 SVIL CCRL2 SPX FUCA1 GPN1 CHST2 NCSTN ATP2C1 UCHL3 TMEM192
RO60 RINT1 LUC7L3 NCF1C PSMB4 TBL1XR1 FOXJ2 SLC66A3 IPO9 RBM14 BEX4 AEBP2 KCTD12 ZNF71 TAF1C HACD3 BCL7A GTF2H5 CNOT10 NUCB1 RSPO3 KAT7 SPIN1 TNFRSF25 TMEM254
MRPL51 EBF2 NOL4L MBOAT2 KHDC3L CHST1 OCLN ATOH8 RIC3 SIRPB2 RARG HECTD4 FOXK2 PPHLN1 CTSC FNBP1 PLA2G2D YPEL1 PHF3 AGGF1 USP1 TP53 PLAT SLC60A2 TMED1
MXRA8 PLK3 H4C5 MYLK NEMF TENM4 ZMYM5 DDAH2 TMEM86A LATS1 CHD7 IQGAP3 NDUFA2 SGPP1 CCDC107 PDCL
